peptidase inhibitor activity
Xenopus laevis, Gene Ontology annotations

Binds to and stops, prevents or reduces the activity of a peptidase, any enzyme that catalyzes the hydrolysis peptide bonds.

Identifier: GO:0030414
Parent terms: is a enzyme inhibitor activity; is a peptidase regulator activity
Child terms with annotated genes: endopeptidase inhibitor activity (73)
Aspect: molecular function
Evidence codes: IEA electronic annotation

Genes annotated directly: enables, IEA (11):
- tinagl1.S (tubulointerstitial nephritis antigen-like 1 S homeolog)
- tfpi2.L (tissue factor pathway inhibitor 2 L homeolog)
- wfdc1.L (WAP four-disulfide core domain 1 L homeolog)
- tfpi2.S (tissue factor pathway inhibitor 2 S homeolog)
- timp2.L (TIMP metallopeptidase inhibitor 2 L homeolog)
- anos1.L (anosmin 1 L homeolog)
- wfikkn2.L (WAP, follistatin/kazal, immunoglobulin, kunitz and netrin domain containing 2 L homeolog)
- anos1.S (anosmin 1 S homeolog)
- wfdc1.S (WAP four-disulfide core domain 1 S homeolog)
- XB22169518.L (WAP four-disulfide core domain protein 8-like, whey acidic protein-like L homeolog)
- tinagl1.L (tubulointerstitial nephritis antigen-like 1 L homeolog)

Further genes annotated to more specific terms (69):
- a2m.S (alpha-2-macroglobulin S homeolog)
- a2ml3a.L (alpha-2-macroglobulin like 3a gene 1 L homeolog)
- ambp.L (alpha-1-microglobulin/bikunin precursor L homeolog)
- aplp2.L (amyloid beta (A4) precursor-like protein 2 L homeolog)
- aplp2.S (amyloid beta (A4) precursor-like protein 2 S homeolog)
- app.L (amyloid beta precursor protein L homeolog)
- birc7.S (baculoviral IAP repeat containing 7 S homeolog)
- c3.L (complement C3 L homeolog)
- c4a.L (complement C4A (Rodgers blood group) L homeolog)
- col6a3.L (collagen type VI alpha 3 chain L homeolog)
- col7a1.L (collagen type VII alpha 1 chain L homeolog)
- col7a1.S (collagen type VII alpha 1 chain S homeolog)
- crim1.L (cysteine rich transmembrane BMP regulator 1 (chordin-like) L homeolog)
- crim1.S (cysteine rich transmembrane BMP regulator 1 (chordin-like) S homeolog)
- cst3.L (cystatin C L homeolog)
- cst3.S (cystatin C S homeolog)
- cst7.L (cystatin F L homeolog)
- cst7.S (cystatin F S homeolog)
- ctsf.L (cathepsin F L homeolog)
- fetub.L (fetuin B L homeolog)
- fetub.S (fetuin B S homeolog)
- hrg.L (histidine rich glycoprotein L homeolog)
- itih2.L (inter-alpha-trypsin inhibitor heavy chain 2 L homeolog)
- itih2.S (inter-alpha-trypsin inhibitor heavy chain 2 S homeolog)
- itih5.L (inter-alpha-trypsin inhibitor heavy chain family member 5 L homeolog)
- itih5.S (inter-alpha-trypsin inhibitor heavy chain family member 5 S homeolog)
- kng1.L (kininogen 1 L homeolog)
- kng1.S (kininogen 1 S homeolog)
- lxn.L (latexin L homeolog)
- lxn.S (latexin S homeolog)
- ovos5d.L (ovostatin 5D L homeolog)
- psmf1.L (proteasome inhibitor subunit 1 L homeolog)
- rarres1.L (retinoic acid receptor responder (tazarotene induced) 1 L homeolog)
- rarres1.S (retinoic acid receptor responder (tazarotene induced) 1 S homeolog)
- serpina1.L (serpin peptidase inhibitor, clade A (alpha-1 antiproteinase, antitrypsin), member 1 L homeolog)
- serpina1.S (serpin peptidase inhibitor, clade A (alpha-1 antiproteinase, antitrypsin), member 1 S homeolog)
- serpina3.L (serpin peptidase inhibitor, clade A (alpha-1 antiproteinase, antitrypsin), member 3 L homeolog)
- serpina3k.L (serine (or cysteine) proteinase inhibitor, clade A, member 3K L homeolog)
- serpina6.L (serpin family A member 6 L homeolog)
- serpinb1.L (serpin family B member 1 L homeolog)
- serpinb1.S (serpin family B member 1 S homeolog)
- serpinb10.S (serpin peptidase inhibitor, clade B (ovalbumin), member 10 S homeolog)
- serpinb4.L (serpin peptidase inhibitor, clade B (ovalbumin), member 4 L homeolog)
- serpinb5.L (serpin peptidase inhibitor, clade B (ovalbumin), member 5 L homeolog)
- serpinb5.S (serpin peptidase inhibitor, clade B (ovalbumin), member 5 S homeolog)
- serpinb6.L (serpin family B member 6 L homeolog)
- serpinc1.L (serpin peptidase inhibitor, clade C (antithrombin), member 1 L homeolog)
- serpinc1.S (serpin peptidase inhibitor, clade C (antithrombin), member 1 S homeolog)
- serpind1.L (serpin peptidase inhibitor, clade D (heparin cofactor), member 1 L homeolog)
- serpind1.S (serpin peptidase inhibitor, clade D (heparin cofactor), member 1 S homeolog)
- serpine1.L (serpin peptidase inhibitor, clade E (nexin, plasminogen activator inhibitor type 1), member 1 L homeolog)
- serpine2.L (serpin peptidase inhibitor, clade E (nexin, plasminogen activator inhibitor type 1), member 2 L homeolog)
- serpine2.S (serpin peptidase inhibitor, clade E (nexin, plasminogen activator inhibitor type 1), member 2 S homeolog)
- serpinf1.L (serpin peptidase inhibitor, clade F (alpha-2 antiplasmin, pigment epithelium derived factor), member 1 L homeolog)
- serpinf2.L (serpin peptidase inhibitor, clade F (alpha-2 antiplasmin, pigment epithelium derived factor), member 2 L homeolog)
- serpinf2.S (serpin peptidase inhibitor, clade F (alpha-2 antiplasmin, pigment epithelium derived factor), member 2 S homeolog)
- serpinh1.L (serpin peptidase inhibitor, clade H (heat shock protein 47), member 1, (collagen binding protein 1) L homeolog)
- serpinh1.S (serpin peptidase inhibitor, clade H (heat shock protein 47), member 1, (collagen binding protein 1) S homeolog)
- serpini1.L (serpin family I member 1 L homeolog)
- serpini1.S (serpin family I member 1 S homeolog)
- serpini2.L (serpin peptidase inhibitor, clade I (pancpin), member 2 L homeolog)
- spink2.L (serine peptidase inhibitor Kazal type 2 L homeolog)
- spink2.S (serine peptidase inhibitor Kazal type 2 S homeolog)
- spint1.L (serine peptidase inhibitor, Kunitz type 1 L homeolog)
- spint2.L (serine peptidase inhibitor, Kunitz type, 2 L homeolog)
- timp1.L (TIMP metallopeptidase inhibitor 1 L homeolog)
- timp1.S (TIMP metallopeptidase inhibitor 1 S homeolog)
- timp3.L (TIMP metallopeptidase inhibitor 3 L homeolog)
- timp3.S (TIMP metallopeptidase inhibitor 3 S homeolog)
